# OCUB-M

Organism: Homo sapiens
Source: Harmonizome dataset Sanger Dependency Map Cancer Cell Line Proteomics
Set type: cell line
Association: gene-cell line associations by differential expression of genes across cell lines
Measurement: protein expression by mass spectrometry

cell line derived from Breast Carcinoma Metastasis (Cell Model Passports, SIDM00241)

Higher abundance (98):
- SEC63 (SEC63 protein translocation regulator)
- CCDC47 (coiled-coil domain containing 47)
- C9orf40 (chromosome 9 open reading frame 40)
- P4HB (prolyl 4-hydroxylase subunit beta)
- BAZ1A (bromodomain adjacent to zinc finger domain 1A)
- GGCT (gamma-glutamylcyclotransferase)
- PYCR1 (pyrroline-5-carboxylate reductase 1)
- CYB5A (cytochrome b5 type A)
- STAT3 (signal transducer and activator of transcription 3)
- PRKAR1A (protein kinase cAMP-dependent type I regulatory subunit alpha)
- BLVRB (biliverdin reductase B)
- GUSB (glucuronidase beta)
- PUF60 (poly(U) binding splicing factor 60)
- GOLPH3 (golgi phosphoprotein 3)
- ASPSCR1 (ASPSCR1 tether for SLC2A4, UBX domain containing)
- CLPTM1 (CLPTM1 regulator of GABA type A receptor forward trafficking)
- CBR3 (carbonyl reductase 3)
- TFAP2D (transcription factor AP-2 delta)
- WFS1 (wolframin ER transmembrane glycoprotein)
- EPB41L5 (erythrocyte membrane protein band 4.1 like 5)
- ACOX1 (acyl-CoA oxidase 1)
- SEC16A (SEC16 homolog A, endoplasmic reticulum export factor)
- PLEKHF2 (pleckstrin homology and FYVE domain containing 2)
- BAIAP2 (BAR/IMD domain containing adaptor protein 2)
- TFAP2A (transcription factor AP-2 alpha)
- LIG3 (DNA ligase 3)
- FERMT2 (FERM domain containing kindlin 2)
- NT5DC1 (5'-nucleotidase domain containing 1)
- LOC105376559
- MIEN1 (migration and invasion enhancer 1)
- XRCC1 (X-ray repair cross complementing 1)
- CANT1 (calcium activated nucleotidase 1)
- TSPAN13 (tetraspanin 13)
- SPTBN2 (spectrin beta, non-erythrocytic 2)
- GPX4 (glutathione peroxidase 4)
- CCDC6 (coiled-coil domain containing 6)
- GOLGA1 (golgin A1)
- USP5 (ubiquitin specific peptidase 5)
- NAGK (N-acetylglucosamine kinase)
- SEC13 (SEC13 homolog, nuclear pore and COPII component)
- NMRK2 (nicotinamide riboside kinase 2)
- AP1B1 (adaptor related protein complex 1 subunit beta 1)
- TGFBR2 (transforming growth factor beta receptor 2)
- GALK2 (galactokinase 2)
- RHOB (ras homolog family member B)
- ZBTB18 (zinc finger and BTB domain containing 18)
- DCXR (dicarbonyl and L-xylulose reductase)
- SNX3 (sorting nexin 3)
- ADGB (androglobin)
- PM20D2 (peptidase M20 domain containing 2)
- RNY3P9 (RNY3 pseudogene 9)
- TPMT (thiopurine S-methyltransferase)
- AKR1A1 (aldo-keto reductase family 1 member A1)
- EPS8L1 (EPS8 signaling adaptor L1)
- ITGA1 (integrin subunit alpha 1)
- GGPS1 (geranylgeranyl diphosphate synthase 1)
- GFPT1 (glutamine--fructose-6-phosphate transaminase 1)
- CHLSN (cholesin)
- ARPC1A (actin related protein 2/3 complex subunit 1A)
- ARFIP2 (ARF interacting protein 2)
- PAIP1 (poly(A) binding protein interacting protein 1)
- SUPT20HL1 (SUPT20H like 1)
- IFT20 (intraflagellar transport 20)
- TRIM3 (tripartite motif containing 3)
- CNOT12 (CCR4-NOT transcription complex subunit 12)
- PDXDC1 (pyridoxal dependent decarboxylase domain containing 1)
- HMGCS1 (3-hydroxy-3-methylglutaryl-CoA synthase 1)
- NANS (N-acetylneuraminate synthase)
- POLD1 (DNA polymerase delta 1, catalytic subunit)
- NHERF1 (NHERF family PDZ scaffold protein 1)
- BCLAF1 (BCL2 associated transcription factor 1)
- NKRF (NFKB repressing factor)
- MEA1 (male-enhanced antigen 1)
- PSMD5 (proteasome 26S subunit, non-ATPase 5)
- G3BP2 (G3BP stress granule assembly factor 2)
- PLEKHF1 (pleckstrin homology and FYVE domain containing 1)
- DSTN (destrin, actin depolymerizing factor)
- PDSS2 (decaprenyl diphosphate synthase subunit 2)
- PRADC1 (protease associated domain containing 1)
- FASN (fatty acid synthase)
- DCD (dermcidin)
- REEP6 (receptor accessory protein 6)
- ACYP2 (acylphosphatase 2)
- CLTB (clathrin light chain B)
- SEC24C (SEC24 homolog C, COPII component)
- MAP7 (microtubule associated protein 7)
- SLC39A11 (solute carrier family 39 member 11)
- HGH1 (HGH1 cochaperone)
- ASS1 (argininosuccinate synthase 1)
- CIITA (class II major histocompatibility complex transactivator)
- ARHGAP1 (Rho GTPase activating protein 1)
- UBE2R2 (ubiquitin conjugating enzyme E2 R2)
- DDX41 (DEAD-box helicase 41)
- STX17 (syntaxin 17)
- VTA1 (vesicle trafficking 1)
- HID1 (HID1 domain containing)
- OSBP2 (oxysterol binding protein 2)
- CORO1B (coronin 1B)

Lower abundance (97):
- ELAVL2 (ELAV like RNA binding protein 2)
- LOC105369341 (uncharacterized LOC105369341)
- NDUFAF3 (NADH:ubiquinone oxidoreductase complex assembly factor 3)
- JPH1 (junctophilin 1)
- BECN1 (beclin 1)
- SLC29A2 (solute carrier family 29 member 2)
- PRSS8 (serine protease 8)
- MRPL35 (mitochondrial ribosomal protein L35)
- RPL36AL (ribosomal protein L36a like)
- ERI3 (ERI1 exoribonuclease family member 3)
- CEP85 (centrosomal protein 85)
- RNF213 (ring finger protein 213)
- YRDC (yrdC N6-threonylcarbamoyltransferase domain containing)
- SMC3 (structural maintenance of chromosomes 3)
- ALMS1 (ALMS1 centrosome and basal body associated protein)
- SOX21 (SRY-box transcription factor 21)
- OSBPL5 (oxysterol binding protein like 5)
- ISCA2 (iron-sulfur cluster assembly 2)
- VASN (vasorin)
- CEP57 (centrosomal protein 57)
- DDX60 (DExD/H-box helicase 60)
- TMEM238 (transmembrane protein 238)
- SENP1 (SUMO specific peptidase 1)
- PIP4K2B (phosphatidylinositol-5-phosphate 4-kinase type 2 beta)
- PABPN1 (poly(A) binding protein nuclear 1)
- TMEM223 (transmembrane protein 223)
- DHX37 (DEAH-box helicase 37)
- KDSR (3-ketodihydrosphingosine reductase)
- HMGCL (3-hydroxy-3-methylglutaryl-CoA lyase)
- RAB12 (RAB12, member RAS oncogene family)
- AK3 (adenylate kinase 3)
- CCDC175 (coiled-coil domain containing 175)
- DOCK9 (dedicator of cytokinesis 9)
- COL1A1 (collagen type I alpha 1 chain)
- SRSF2 (serine and arginine rich splicing factor 2)
- NAP1L5 (nucleosome assembly protein 1 like 5)
- ANKHD1 (ankyrin repeat and KH domain containing 1)
- CNNM3 (cyclin and CBS domain divalent metal cation transport mediator 3)
- MAP4K5 (mitogen-activated protein kinase kinase kinase kinase 5)
- ATP13A3 (ATPase 13A3)
- RTN4IP1 (reticulon 4 interacting protein 1)
- HSD17B4 (hydroxysteroid 17-beta dehydrogenase 4)
- SLC27A2 (solute carrier family 27 member 2)
- GNG5 (G protein subunit gamma 5)
- KRT2 (keratin 2)
- ME2 (malic enzyme 2)
- MAP1A (microtubule associated protein 1A)
- SSBP3 (single stranded DNA binding protein 3)
- HS2ST1 (heparan sulfate 2-O-sulfotransferase 1)
- AGPS (alkylglycerone phosphate synthase)
- MMP2 (matrix metallopeptidase 2)
- FBXL20 (F-box and leucine rich repeat protein 20)
- UBP1 (upstream binding protein 1)
- STARD3NL (STARD3 N-terminal like)
- ABCC2 (ATP binding cassette subfamily C member 2)
- BTAF1 (B-TFIID TATA-box binding protein associated factor 1)
- RNF149 (ring finger protein 149)
- FRMD8 (FERM domain containing 8)
- POC1B (POC1 centriolar protein B)
- ICMT (isoprenylcysteine carboxyl methyltransferase)
- EIF1AY (eukaryotic translation initiation factor 1A Y-linked)
- CWC22 (CWC22 spliceosome associated protein)
- TRMT5 (tRNA methyltransferase 5)
- BSG (basigin (Ok blood group))
- LOC105375357
- GHITM (growth hormone inducible transmembrane protein)
- MAN1A2 (mannosidase alpha class 1A member 2)
- POLR2B (RNA polymerase II subunit B)
- MICALL1 (MICAL like 1)
- COL11A1 (collagen type XI alpha 1 chain)
- LRP10 (LDL receptor related protein 10)
- NSMCE1 (NSE1 component of SMC5/6 complex)
- AATF (apoptosis antagonizing transcription factor)
- ATPAF2 (ATP synthase mitochondrial F1 complex assembly factor 2)
- SFXN4 (sideroflexin 4)
- GDAP1 (ganglioside induced differentiation associated protein 1)
- LOC101928860
- PIGBOS1 (PIGB opposite strand 1)
- H6PD (hexose-6-phosphate dehydrogenase/glucose 1-dehydrogenase)
- CTDP1 (CTD phosphatase 1)
- DDX52 (DExD-box helicase 52)
- RAB2B (RAB2B, member RAS oncogene family)
- TBC1D23 (TBC1 domain family member 23)
- PTPN13 (protein tyrosine phosphatase non-receptor type 13)
- LDHAL6B (lactate dehydrogenase A like 6B)
- MMP14 (matrix metallopeptidase 14)
- RBM7 (RNA binding motif protein 7)
- REEP3 (receptor accessory protein 3)
- PIM1 (Pim-1 proto-oncogene, serine/threonine kinase)
- RAI14 (retinoic acid induced 14)
- CLASP1 (cytoplasmic linker associated protein 1)
- IGDCC4 (immunoglobulin superfamily DCC subclass member 4)
- MTERF3 (mitochondrial transcription termination factor 3)
- CDS2 (CDP-diacylglycerol synthase 2)
- HERPUD2 (HERPUD family member 2)
- FCF1 (FCF1 rRNA-processing protein)
- ERAP1 (endoplasmic reticulum aminopeptidase 1)

Link: https://cellmodelpassports.sanger.ac.uk/passports/SIDM00241
